Gene set: ABL1
Organism: Homo sapiens
Source: Enrichr library KEA 2015
Set type: substrates of a kinase
Resource: http://amp.pharm.mssm.edu/Enrichr

Genes (94):
CTNNB1, PTPN11, RAD52, TP73, DCX, BCR, MAP4K1, PRKN, ANXA1, MDM2, ROBO1, MYC, CTTN, RAD9A, DDX5, RIN1, PKP4, DAB1, MET, TP63, APBB1, CEBPB, SORBS1, SPTLC1, ZAP70,
CAT, PSMA7, PSTPIP1, RAPH1, ACAP2, ABL2, PLSCR4, CD19, JUN, CBL, WASL, SRCIN1, PXN, ABI1, WASF2, RB1, VAV1, APP, CAV1, DOK1, WWTR1, PLEKHG2, EMD, NFKBIA, CASP9,
ABL1, RAPGEF1, BTK, MYLK, PDGFRB, ATR, GRB2, CDV3, LASP1, PLSCR1, CDKN1A, EMB, MAPT, LGALS3, MDM4, ESR2, MUC1, TOP1, NCOA3, NFAT5, ERCC6, PPM1B, NCK1, PDK1, YAP1,
CRK, CDKN1B, CRKL, RAD51, MYOD1, STK3, RACK1, PIK3AP1, PKD1, JAK2, PRKCD, EGFR, WAS, PTPN6, ESR1, CDK5, ENAH, PRKD1, GPX1
